# sennetsu fever

Organism: Homo sapiens
Source: Harmonizome dataset DISEASES Text-mining Gene-Disease Association Evidence Scores
Set type: disease
Association: gene-disease associations from automated text-mining of biomedical literature
Measurement: association by text-mining

A primary bacterial infectious disease that results_in infection, has_material_basis_in Neorickettsia sennetsu, which is transmitted_by ingestion of raw or under-cooked gray mullet fish infected with the trematodes. The infection has_symptom fever, has_symptom malaise, has_symptom anorexia, has_symptom lymphadenopathy, has_symptom hepatosplenomegaly, has_symptom fatigue, has_symptom chills, has_symptom headache, has_symptom backache and has_symptom myalgia. (Human Disease Ontology, DOID_0050485)

Genes (1):
- HSPD1 (heat shock protein family D (Hsp60) member 1)
